Organism: Homo sapiens
Source: DisGeNET, all sources
Class: Sign or Symptom

Score 0.1 to 0.3 (189):
IL10 MT-CO2 PAH ACTG2 ANG ANXA11 BIRC3 FAS AQP2 ATP7A ATRX AVPR2 BMPR1A BRCA1 BRAF BRCA2 C4A CFAP410 CACNA1A CAV1 CCNF CDKN2A CFTR CLCNKB CCR1
CCR6 CPOX CPT2 CCN2 CTLA4 CTNNB1 CYP11B2 DAO DAXX DCTN1 DNASE1L3 ECE1 EDN3 EDNRB ELN EPHA4 ERBB4 EWSR1 FLI1 FUS GALT GATA2 GDNF GLA GLE1
MSH6 GTF2I HLA-B HLA-DPA1 HLA-DPB1 HLA-DRB1 HLCS HMBS HNRNPA1 IGH IL12A ITGA6 IRF5 ITGB4 KCNQ2 KCNQ3 KIT KRAS LIMK1 LIPA EPCAM SMAD4 MEFV MLH1 MSH2
MT-CO1 MT-CO3 MT-ND1 MT-ND4 MT-ND5 MT-ND6 MT-TF MT-TH MT-TL1 MT-TQ MT-TS1 MT-TS2 MT-TW MMUT MYC MYH11 MYLK NEFH NEK1 NF2 NRTN PDGFB PDGFRA PFN1 PIK3CA
PMS1 PMS2 PON1 PON2 PON3 PPOX PRPH PRSS1 PRTN3 PTEN RAB27A RET RFC2 RNF6 RPS20 ATXN2 SCN2A SCN8A SDHA SDHB SDHC SDHD SLC1A3 SLC12A3 SMARCB1
SOD1 SPINK1 STAT4 STK11 TAC1 TGFBR2 TLR4 TP53 VCP VHL CLIP2 WT1 TAF15 KLRC4 SQSTM1 BCL10 BAZ1B VAPB RECQL4 GTF2IRD1 MATR3 FIG4 DLEC1 OPTN IKZF1
SEMA3C PPARGC1A MALT1 CTRC FAN1 PALLD UNC13A VPS13A TARDBP LMOD1 CHMP2B PTPN22 TBL2 MLH3 FOXP1 TBK1 UBQLN2 SUFU WWOX ERAP1 TREM2 GLT8D1 NLRC4 SEMA4A CDC73
RHBDF2 PALB2 KIAA0319L SHANK3 PRRT2 SLC46A1 NLRP3 IL23R C9orf72 SEMA3D SLC25A42 UBAC2 CHCHD10 IL12A-AS1

Score below 0.1, mostly text-mined (68):
- PDE4A (phosphodiesterase 4A)
- OR2AG1 (olfactory receptor family 2 subfamily AG member 1)
- ABCB1 (ATP binding cassette subfamily B member 1)
- ZIC3 (Zic family zinc finger 3)
- OPRM1 (opioid receptor mu 1)
- CYP2D6 (cytochrome P450 family 2 subfamily D member 6 (gene/pseudogene))
- GCG (glucagon)
- GLP1R (glucagon like peptide 1 receptor)
- TACR1 (tachykinin receptor 1)
- EHMT1 (euchromatic histone lysine methyltransferase 1)
- CRP (C-reactive protein)
- CYP3A5 (cytochrome P450 family 3 subfamily A member 5)
- HTR3A (5-hydroxytryptamine receptor 3A)
- IGFBP7 (insulin like growth factor binding protein 7)
- IL2 (interleukin 2)
- MLN (motilin)
- HTR3B (5-hydroxytryptamine receptor 3B)
- GDF15 (growth differentiation factor 15)
- ZGLP1 (zinc finger GATA like protein 1)
- ALB (albumin)
- CD38 (CD38 molecule)
- CHRM3 (cholinergic receptor muscarinic 3)
- CNR1 (cannabinoid receptor 1)
- COMT (catechol-O-methyltransferase)
- CYP1A1 (cytochrome P450 family 1 subfamily A member 1)
- ACE (angiotensin I converting enzyme)
- DPYD (dihydropyrimidine dehydrogenase)
- NR3C1 (nuclear receptor subfamily 3 group C member 1)
- HCRT (hypocretin neuropeptide precursor)
- HRH2 (histamine receptor H2)
- HTR2A (5-hydroxytryptamine receptor 2A)
- IL1B (interleukin 1 beta)
- INSRR (insulin receptor related receptor)
- MPO (myeloperoxidase)
- ABCC1 (ATP binding cassette subfamily C member 1 (ABCC1 blood group))
- NOS1 (nitric oxide synthase 1)
- NPY (neuropeptide Y)
- OPRD1 (opioid receptor delta 1)
- PDE4B (phosphodiesterase 4B)
- PTGS2 (prostaglandin-endoperoxide synthase 2)
- RRM1 (ribonucleotide reductase catalytic subunit M1)
- SLC5A2 (solute carrier family 5 member 2)
- SOD2 (superoxide dismutase 2)
- TPMT (thiopurine S-methyltransferase)
- WAS (WASP actin nucleation promoting factor)
- GHS (Goldenhar syndrome)
- NR1I2 (nuclear receptor subfamily 1 group I member 2)
- BAG3 (BAG cochaperone 3)
- CD160 (CD160 molecule)
- SLC17A5 (solute carrier family 17 member 5)
- B3GAT1 (beta-1,3-glucuronyltransferase 1)
- SGSM3 (small G protein signaling modulator 3)
- FLVCR1 (FLVCR choline and heme transporter 1)
- RCBTB1 (RCC1 and BTB domain containing protein 1)
- CHDH (choline dehydrogenase)
- PBK (PDZ binding kinase)
- CCL28 (C-C motif chemokine ligand 28)
- GRHL3 (grainyhead like transcription factor 3)
- TP53INP2 (tumor protein p53 inducible nuclear protein 2)
- PPP1R2C (PPP1R2 family member C)
- CHRDL1 (chordin like 1)
- GPR180 (G protein-coupled receptor 180)
- HTR3C (5-hydroxytryptamine receptor 3C)
- KLHDC8B (kelch domain containing 8B)
- COPD (Pulmonary disease, chronic obstructive, severe early-onset)
- GOLGA6A (golgin A6 family member A)
- PERCC1 (proline and glutamate rich with coiled coil 1)
- MTCO2P12 (MT-CO2 pseudogene 12)

Disease: Nausea and vomiting
UMLS: C0027498
